# C5I798

Organism: Drosophila melanogaster
Source: GTRD 18.06
Method: at least one ChIP-seq meta-cluster of the factor in the promoter, -1000 to +100 bp from the transcription start site

Bound genes (1646):
5PtaseI, Abca3, ABCB7, abd-A, Abd-B, Abl, abo, Acat1, acj6, Act5C, Ada2b, Adar, Adck5, Adk2, Adk3, Afti, Agpat1, Ahcy, Ak2, akirin, al, Aladin, Alg13, Alg9, Alh,
Alk, Alms1a, Alp12, alpha-Man-Ib, Ama, amx, ana3, Ance-5, ap, AP-1-2beta, AP-1gamma, AP-1sigma, Apc, Apc2, aPKC, Aplip1, app, Appl, Apt1, Aptx, ara, Arf1, Arglu1, Arl1, Arl5,
Arp3, Art3, Asator, Asciz, asf1, ash1, ash2, Asph, AspRS-m, asRNA:CR42254, asRNA:CR43466, asRNA:CR43470, asRNA:CR43730, asRNA:CR43809, asRNA:CR43898, asRNA:CR44367, asRNA:CR44416, asRNA:CR44512, asRNA:CR44807, asRNA:CR44850, asRNA:CR44866, asRNA:CR44962, asRNA:CR44996, asRNA:CR45126, asRNA:CR45160,
asRNA:CR45281, asRNA:CR45620, asRNA:CR45621, asRNA:CR45873, asRNA:CR45874, asRNA:CR45969, asRNA:CR46005, Asx, Atac2, Atg16, Atg4b, Atg5, Atg6, Atpalpha, ATPCL, ATPsynC, ATPsyndelta, ATPsynG, Awh, Axn, B-H1, B-H2, B52, bab2, bap,
Bap55, Bap60, bbx, bchs, BCL7-like, bcn92, bdwf, beg, bel, Bem46, beta'COP, beta-Spec, beta3GalTII, beta4GalNAcTB, bi, bif, Blos1, Blos2, Bmcp, bmm, BNIP3, boca, bocks, bol, bon,
BORCS6, BORCS7, botv, brat, Brd7-9, brm, Brms1, bru2, bs, bsh, btd, Btk, Btnd, btsz, BubR1, BuGZ, Bulli, Bx, byn, bys, C15, C3G, cact, cactin, cad,
Cad74A, Cad87A, CadN, CalpA, CalpB, caly, Camp, cana, Cap-D3, Cap-H2, cas, caup, CBP, Cbp20, Ccdc114, CCKLR-17D3, CCT5, CCT8, CDase, Cdc14, Cdc27, Cdc50, Cdc7, Cdk5alpha, CenB1A,
cert, Cfp1, CG10098, CG10151, CG10194, CG10222, CG10286, CG10338, CG10347, CG10383, CG10405, CG10431, CG10435, CG10462, CG10669, CG10747, CG10803, CG10898, CG10903, CG11035, CG1105, CG11050, CG11085, CG11109, CG11127,
CG11149, CG11164, CG11168, CG11170, CG11180, CG11200, CG11257, CG11309, CG11362, CG11409, CG11414, CG11417, CG11426, CG11436, CG11456, CG11596, CG11617, CG11638, CG11674, CG11710, CG11737, CG11902, CG11961, CG12016, CG12065,
CG12091, CG12096, CG12107, CG12182, CG12204, CG12608, CG12702, CG12708, CG12744, CG12773, CG12783, CG12818, CG12851, CG12895, CG12909, CG13018, CG13192, CG13220, CG13287, CG13339, CG13365, CG13373, CG13430, CG13531, CG1354,
CG13560, CG13698, CG13887, CG13901, CG13926, CG13996, CG14053, CG14104, CG14135, CG1416, CG14183, CG14200, CG14210, CG14223, CG14270, CG14339, CG1440, CG14646, CG14657, CG14693, CG14864, CG14879, CG14903, CG14907, CG14968,
CG14971, CG14995, CG15019, CG15027, CG15084, CG15111, CG15117, CG15118, CG15120, CG15312, CG15386, CG1544, CG15445, CG15525, CG15533, CG15646, CG15696, CG15739, CG1578, CG15814, CG15877, CG15891, CG15892, CG15922, CG1598,
CG1607, CG1628, CG16717, CG16736, CG1677, CG16779, CG16986, CG17019, CG1703, CG17065, CG17078, CG17141, CG17327, CG1737, CG17544, CG17568, CG1764, CG17646, CG17648, CG17712, CG17807, CG1785, CG18094, CG1812, CG18273,
CG18343, CG1847, CG18528, CG18596, CG18766, CG1971, CG1998, CG2004, CG2059, CG2082, CG2126, CG2218, CG2224, CG2540, CG2685, CG2747, CG2790, CG2818, CG2906, CG2909, CG2921, CG2991, CG30105, CG30156, CG30161,
CG3021, CG30383, CG30466, CG30484, CG30496, CG3061, CG3071, CG3104, CG31125, CG31126, CG31140, CG31211, CG31220, CG31342, CG31344, CG31388, CG31460, CG3149, CG3156, CG31612, CG31626, CG3163, CG31676, CG31688, CG31729,
CG31751, CG31937, CG31955, CG3198, CG32061, CG32147, CG3226, CG32264, CG32280, CG32436, CG32576, CG3281, CG32813, CG32814, CG32832, CG32856, CG33017, CG33062, CG33111, CG33116, CG33144, CG33158, CG33228, CG33230, CG33331,
CG33332, CG33453, CG33493, CG33514, CG3356, CG3358, CG33635, CG33695, CG34015, CG34133, CG34163, CG34288, CG34290, CG34293, CG34310, CG34316, CG34348, CG34353, CG34376, CG34409, CG3527, CG3552, CG3625, CG3631, CG3638,
CG3655, CG3663, CG3776, CG3777, CG3788, CG3792, CG3815, CG3909, CG4025, CG4042, CG4119, CG4198, CG4199, CG42233, CG42361, CG42371, CG42374, CG42382, CG4239, CG42518, CG42542, CG42568, CG42588, CG42613, CG42724,
CG42741, CG4278, CG42788, CG42837, CG4294, CG4297, CG43078, CG43102, CG4318, CG43295, CG4332, CG43342, CG43367, CG43658, CG43740, CG43783, CG43845, CG43867, CG44040, CG44088, CG44194, CG44242, CG4452, CG4497, CG45075,
CG45092, CG4553, CG4565, CG4596, CG4615, CG4619, CG46280, CG46281, CG46307, CG46339, CG4707, CG4751, CG4766, CG4806, CG4853, CG4911, CG5098, CG5112, CG5114, CG5191, CG5196, CG5292, CG5521, CG5541, CG5611,
CG5674, CG5715, CG5757, CG5805, CG5815, CG5828, CG5989, CG6040, CG6184, CG6195, CG6204, CG6254, CG6282, CG6321, CG6420, CG6479, CG6550, CG6565, CG6574, CG6659, CG6678, CG6683, CG6685, CG6761, CG6891,
CG6962, CG7029, CG7083, CG7099, CG7148, CG7166, CG7182, CG7208, CG7218, CG7220, CG7382, CG7394, CG7420, CG7453, CG7544, CG7632, CG7656, CG7692, CG7694, CG7728, CG7745, CG7766, CG7772, CG7879, CG7884,
CG7950, CG7963, CG7988, CG7997, CG8001, CG8010, CG8067, CG8079, CG8089, CG8128, CG8249, CG8298, CG8312, CG8314, CG8399, CG8460, CG8520, CG8531, CG8768, CG8814, CG8833, CG8944, CG9004, CG9008, CG9016,
CG9062, CG9114, CG9147, CG9166, CG9175, CG9302, CG9304, CG9331, CG9399, CG9410, CG9485, CG9515, CG9609, CG9626, CG9667, CG9674, CG9705, CG9743, CG9752, CG9760, CG9784, CG9801, CG9853, CG9876, CG9917,
CG9945, CG9967, CG9992, chas, Chc, Chchd2, Chd1, cher, CHES-1-like, chico, chk, chm, Chro, Cht2, Ciao1, cib, Cip4, Cka, CkIIbeta, Clic, cmet, cnc, cold, comm, conv,
Coq7, Coq8, Coq9, Corin, Cox11, COX7AL2, COX7C, cpa, Cpr, Cpsf100, Cpsf160, CPT2, CR15345, CR45315, crb, CrebB, CRIF, crm, croc, CROT, crp, CSN5, CtBP, Ctf4, ctp,
CtsL4, Cul3, Cul5, cv, CycC, CycE, Cyp40, cyr, cysu, D, Daao1, daed, dap, dar1, Dbct, Dbx, DCP2, DCTN4-p62, Ddrgk1, Deaf1, Def, Dek, deltaCOP, Den1, DENR,
Dfd, Dgp-1, dgt3, Dhc36C, dhd, Dhod, Dhpr, Dic1, didum, disco-r, disp, dlg1, Dlip1, Dlish, Dll, dlp, dmrt99B, DnaJ-1, DnaJ-60, dnc, dob, Doc1, Doc2, Doc3, dod,
Dok, Dp1, dpa, Dph5, dpr16, dpr6, dpy, Drak, dre4, Drep4, Drgx, Drice, drm, Droj2, Dronc, Drp1, Dscam4, dsd, dsf, Dsor1, dsx, dtn, DUBAI, dup, Dus2,
Dyrk2, Dys, DZIP1, e(r), E5, Eaf6, ear, ebo, ec, Echs1, eco, ECSIT, Edem2, eEF1alpha1, eEF1delta, eEF5, Efa6, Efr, eg, egl, Egm, eIF2beta, eIF2Bgamma, eIF4E1, eIF4G2,
eIF4H1, Eip63E, elB, Elp1, Elp2, Elp3, emb, EMRE, ems, en, EndoGI, ENGase, Eno, enok, Ent2, eRF1, eRF3, ergic53, erm, esc, Ets65A, Ets96B, eve, exex, eya,
eyg, eys, f, f-cup, faf, fal, FAM21, Fas1, Fatp1, fax, FBgn0010812, FBgn0026370, FBgn0028336, FBgn0028993, FBgn0035707, FBgn0036998, FBgn0037010, FBgn0037636, FBgn0038035, FBgn0038639, FBgn0040237, FBgn0051713, FBgn0052226, FBgn0260441, FBgn0261014,
FBgn0262511, FBgn0263740, FBgn0264751, FBgn0267912, FBgn0284250, FBgn0285962, Fbxl4, fd102C, fd59A, fd96Cb, FeCH, Fen1, Fer1, Fer1HCH, Fer2, Fer2LCH, Fibp, Fife, Fili, Fim, Fit1, Fkbp59, fkh, flfl, fln,
flr, Fmo-2, Fmr1, fne, FoxK, fray, fry, fu, fy, fz2, fz4, g, Galphao, GAPcenA, GatC, gb, Gbeta13F, Gbs-70E, GCS2alpha, gdl, Ge-1, Gem2, Gen, Gfat2, GIIIspla2,
Git, GlcT, glo, Glo1, GlyRS, Gmap, Gmppa, Gnpat, Got2, Gp210, Gprk2, gprs, Gr97a, Grasp65, grh, grim, Grip71, grn, gro, grsm, Grx3, gsb, Gsc, GstD1, GstT4,
gt, H15, H2.0, ham, HDAC6, heca, Hel89B, Herc4, Hers, HGTX, hh, Hibch, hid, Hil, Hip1, His4r, hiw, hkb, Hmgs, Hnf4, Hph, hpo, hpRNA:CR33940, Hr39, Hrb87F,
Hrd3, Hs2st, Hsp22, Hsp68, Hsp83, HSPC300, hth, htk, HtrA2, hts, htt, Hydr1, Ibf1, Ice1, ida, Idh3b, IleRS, Imp, ind, insv, IntS10, IntS6, inv, Ipk2, iPLA2-VIA,
Ir48b, Irbp18, Iswi, ITP, Jarid2, jb, Jheh1, jing, Kap-alpha1, Kap3, Karybeta3, kay, Kdm4B, kek2, kel, kipf, klar, Klc, Klp10A, kon, Kpc1, Kr, Kr-h1, KrT95D, kst,
kug, l(1)G0004, l(1)G0289, l(2)10685, l(2)34Fd, l(2)37Bb, l(2)k09022, l(2)k10201, l(2)SH0834, l(3)07882, l(3)76BDm, L2HGDH, LanB1, lap, Lapsyn, larp, Larp4B, Las, lbe, LBR, Lhr, lic, lilli, Lim1, Lim3,
Lint-1, Lint-O, Lipt1, Lmx1a, lncRNA:CR31386, lncRNA:CR32111, lncRNA:CR32582, lncRNA:CR43126, lncRNA:CR43130, lncRNA:CR43280, lncRNA:CR43431, lncRNA:CR43492, lncRNA:CR43498, lncRNA:CR43641, lncRNA:CR43642, lncRNA:CR43650, lncRNA:CR43808, lncRNA:CR43958, lncRNA:CR44016, lncRNA:CR44032, lncRNA:CR44092, lncRNA:CR44206, lncRNA:CR44294, lncRNA:CR44299, lncRNA:CR44316,
lncRNA:CR44334, lncRNA:CR44392, lncRNA:CR44458, lncRNA:CR44498, lncRNA:CR44499, lncRNA:CR44556, lncRNA:CR44587, lncRNA:CR44593, lncRNA:CR44697, lncRNA:CR44727, lncRNA:CR44740, lncRNA:CR44766, lncRNA:CR44773, lncRNA:CR44905, lncRNA:CR44917, lncRNA:CR44918, lncRNA:CR44933, lncRNA:CR44999, lncRNA:CR45187, lncRNA:CR45221, lncRNA:CR45267, lncRNA:CR45297, lncRNA:CR45400, lncRNA:CR45444, lncRNA:CR45463,
lncRNA:CR45472, lncRNA:CR45530, lncRNA:CR45559, lncRNA:CR45580, lncRNA:CR45602, lncRNA:CR45610, lncRNA:CR45643, lncRNA:CR45681, lncRNA:CR45717, lncRNA:CR45793, lncRNA:CR45805, lncRNA:CR46085, lncRNA:CR46258, lncRNA:CR46336, lncRNA:CR46499, lncRNA:iab8, Lnpk, Lrpprc2, LRR, Lrr47, LSm1, Lsm12a, lva, LysX, mab-21,
Madm, Manf, mbm, Mbs, Mccc2, Mcm10, Mcm5, MCPH1, Mcr, Mct1, MED1, MED14, MED15, MED25, MED28, MED30, MED7, MED9, Mef2, mEFTs, mei-9, mei-S332, mei-W68, Membrin, Men-b,
MEP-1, Mer, Mettl3, Mettl4, Mettl5, MFS3, Mgat2, mi, mib1, Mic26-27, Mical, mid, milt, mio, mip130, mir-13a, mir-13b-1, mir-2493, mir-2501, mir-2c, mir-303, mir-3643, mir-4911, mir-4949, mir-4962,
mir-4974, mir-4977, mir-4978, mir-9374, mir-9377, mir-982, mir-994, Miro, mirr, Mms19, mnd, Mnr, Mob2, Mon1, morgue, Mppe, mrj, Mrm2, mRpL11, mRpL2, mRpL21, mRpL23, mRpL32, mRpL38, mRpL41,
mRpL42, mRpS11, mRpS21, mRpS26, mRpS7, msi, msk, mspo, msps, Mst36Fa, Mtap, mthl1, Mtl, mtm, Mtmr6, mTTF, mu2, mub, muc, Mvb12, Mvk, Mvl, Myc, Myo10A, Naa30A,
Nab2, nAChRalpha3, NaCP60E, Nadsyn, Nasp, Naxe, Nct, ND-ASHI, ND-B17, ND-B18, nej, Nf-YB, NFAT, Nhe2, Nmdar1, Nmnat, nmo, noc, nonC, Nopp140, Npc2a, Nph, Npl4, Nrd1, Nrg,
Nrx-1, Ns1, Nsf2, ntc, NTPase, nub, Nubp2, nuf, Nulp1, Nup58, Nup62, Nurf-38, Nxf3, oc, ocm, Octalpha2R, Oda, Oga, Ogdh, ogre, ohgt, omd, opa, Or67b, Orai,
orb2, Orcokinin, org-1, osi, OtopLa, otp, ova, OXA1L, p38b, Paf-AHalpha, Pal1, PAPLA1, Papss, par-1, Pask, Patsas, Pax, pb, pch2, pcs, Pde11, Pdhb, Pdk1, pdm2, Pdp,
pds5, Pdxk, pea, PEK, pen-2, peng, Pep, Peritrophin-A, pes, Pex1, Pex12, Pex13, Pez, Pfk, Pfrx, Pgam5, Pgant3, Pgant7, PGAP1, Pgi, Pgm1, ph-d, phr, phu, Pi3K21B,
PIG-C, PIG-F, PIG-N, Pis, Pisd, Pka-R2, pkaap, PKD, PLCXD, plx, Plzf, Pms2, PNPase, pnr, pns, pnt, pod1, Pof, PolG2, PolI, Polr1A, Polr1D, Polr2B, Polr2H, Polr2I,
Polr3B, Polr3G, PolrMT, polybromo, Pop4, Poxm, Poxn, Pp4-19C, PpD3, ppk29, PQBP1, prd, pre-mod(mdg4)-T, pre-mod(mdg4)-Z, Prim2, PRL-1, prod, promL, Prosbeta2, Prosbeta4, Prp3, Prp38, Prp39, Prp6, Prps,
Prx2, Prx6c, ps, Ptp61F, Ptp99A, PTPMT1, Ptx1, puf, Pur-alpha, Pus1, Pus7, px, qless, r2d2, Rab14, Rab18, Rab19, Rab23, Rab3GAP1, Rab8, Rabex-5, Rac1, Rac2, Rae1, Rai1,
RanGAP, ras, RasGAP1, raskol, Rassf, rb, Rbbp5, Rbp, Rbp1, Rbsn-5, Rcc1, Rcd1, rdgA, RecQ5, red, ReepA, ref(2)P, Regnase-1, rempA, repo, rept, REPTOR-BP, retn, Rev1, RfC38,
Rfx, Rh5, Rhau, rhea, rho-7, RhoGAP100F, RhoGAP19D, RhoGAP5A, RhoU, Ric, rictor, Ripalpha, Rm62, Rme-8, Rok, RpL11, RpL19, RpL23, RpL23A, RpL35, RpL7, RpLP0-like, Rpn8, Rpp14a, rpr,
RpS19a, RpS5a, Rrp6, Rs1, Rtel1, Rtnl1, rtv, rudhira, run, rut, Rx, RyR, salm, SamDC, Samuel, sano, Sap47, Saysd1, Sbf, SCAP, SCAR, Scr, scramb1, scramb2, Scsalpha2,
ScsbetaA, sdt, sea, Sec61alpha, Sema1b, sens-2, SerRS, sesB, Sesn, Set, Set2, Set8, Setx, Sfxn1-3, Sgt, shakB, Shawn, shn, shrb, Shrm, sicily, sick, SIDL, sina, Sirt2,
Sirt4, Six4, Sk2, skl, sktl, Slik, slo, slp1, slp2, slv, SMC1, SMC5, Smg5, smo, sn, SNF4Agamma, sni, snoRNA:Dek-a, snoRNA:Me28S-C2645a, snoRNA:Me28S-C2645b, snoRNA:Me28S-C2645c, snoRNA:Me28S-G2173, snoRNA:Psi18S-110, snoRNA:Psi28S-1175a, snoRNA:Psi28S-1175b,
snoRNA:Psi28S-2444, snoRNA:Psi28S-3308, snoRNA:SC35-a, snoRNA:SC35-b, Snrk, SNRPG, so, sob, sofe, sol, Sox102F, Sox14, Sox21a, Sox21b, Sp1, spag, spas, Spase12, Spase22-23, Spc25, spen, spg, Spg7, spirit, spn-A,
spn-B, spn-D, spn-E, Spn27A, SPoCk, SppL, Sps2, Spt7, Spx, sqh, squ, sqz, sr, srp, Srp54, Srp54k, Srp72, ss, ssh, Ssl1, ssp2, ssp3, SsRbeta, stck, stg,
stj, Su(H), Su(Tpl), Su(z)12, Su(z)2, superdeath, sut1, Svil, svr, sw, Swt1, Syb, Sym, Syngr, Synj, Syx13, Syx18, TAF1B, TAF1C-like, Taf4, Taf6, Taf8, Taldo, tamo, Tango11,
Tango2, Tao, tapas, Targ1, Targ2, Tbc1d15-17, Tbc1d22, Tbc1d8-9, Tcs4, Tdg, tea, Teh1, temp, Ten-a, TfAP-2, THADA, tHMG1, ThrRS, tko, tll, Tm1, TMEM216, Tnks, Toll-6, toy,
TP53INP, Traf6, trh, Trmt112, Trmt6, tRNA:Trp-CCA-2-2, Trp1, Trpm, Trxr1, TrxT, tsh, Tsp26A, Tsp42Ed, Tsp42Ee, Tsp96F, Ttc19, Ttd14, Tti1, TTLL15, TTLL4A, tun, tup, Tusp, tweek, twi,
twr, tws, TyrRS, Ubc2, Ube4B, Ubi-p5E, UBL3, Ubx, Uch-L5, Uck, Uev1A, Ufm1, Ugt35D1, Uhg3, Uhg8, unc, unc-104, unc-4, unpg, upd1, upd2, UQCR-C1, Urm1, ush, usp,
Usp10, Usp20-33, Usp47, Uxt, vg, Vha100-2, Vha13, Vha68-1, VhaM9.7-b, VhaM9.7-c, vimar, Vlet, vnd, Vps13, Vps24, Vps33B, Vps36, Vps4, Vps8, Vrp1, vsg, Vsp37A, Vsx1, Vsx2, wake,
WASp, wde, wdn, wds, wech, wek, wg, wls, woc, WRNexo, XRCC1, Xrcc2, Xrp1, Ype, yuri, Z600, Zdhhc8, Zfrp8, Zip99C, ZnT41F, zpg
